X-linked parkinsonism-spasticity syndrome
Homo sapiens, Rat Genome Database disease ontology annotations

A movement disease characterized by slowly progressive development of parkinsonian features and variably penetrant spasticity that has material basis in hemizygous mutation in the ATP6AP2 gene on chromosome Xp11.4.

Identifier: DOID:0112105
Synonyms: X-linked parkinsonism with spasticity; XPDS
Parent terms: is a X-linked recessive disease; is a Parkinsonism
Evidence codes: IAGP association of genotype and phenotype

Genes annotated directly (1):
- ATP6AP2 (ATPase H+ transporting accessory protein 2): IAGP from ClinVar; IAGP from OMIM; IAGP from ClinVar PMID:25741868
